Organism: Homo sapiens
Source: Harmonizome dataset WikiPathways Pathways 2014
Set type: pathway

Genes (13):
- ATM (ATM serine/threonine kinase)
- BRCA2 (BRCA2 DNA repair associated)
- MRE11 (MRE11 double strand break repair nuclease)
- NBN (nibrin)
- POLD1 (DNA polymerase delta 1, catalytic subunit)
- POLD2 (DNA polymerase delta 2, accessory subunit)
- POLD3 (DNA polymerase delta 3, accessory subunit)
- POLD4 (DNA polymerase delta 4, accessory subunit)
- RAD50 (RAD50 double strand break repair protein)
- RAD51 (RAD51 recombinase)
- RAD52 (RAD52 DNA repair protein)
- RAD54B (RAD54 homolog B)
- RPA1 (replication protein A1)

Set: Homologous recombination(Homo sapiens)
Link: http://www.wikipathways.org/instance/WP186_r68935
